mitochondrial complex IV deficiency nuclear type 11
Mus musculus, Alliance of Genome Resources disease annotations

A COX deficiency, benign infantile mitochondrial myopathy that has material basis in homozygous mutation in the COX20 gene on chromosome 1q44.

Identifier: DOID:0070497
Synonyms: COX20-RELATED CONDITION; MC4DN11
Parent terms: is a autosomal recessive disease; is a COX deficiency, benign infantile mitochondrial myopathy
Evidence codes: IEA electronic annotation

Associated genes (1):
- Cox20 (cytochrome c oxidase assembly protein 20): implicated via orthology, IEA based on COX20 (Hsa)
